UDP-glucosylation
Canis lupus familiaris, Gene Ontology annotations

The covalent attachment of a UDP-glucose residue to a substrate molecule.

Identifier: GO:0097359
Parent terms: is a UDP-alpha-D-glucose metabolic process
Aspect: biological process
Evidence codes: IEA electronic annotation

Genes annotated directly (2):
- UGGT1 (UDP-glucose glycoprotein glucosyltransferase 1): involved in, IEA
- UGGT2 (UDP-glucose glycoprotein glucosyltransferase 2): involved in, IEA
